Organism: Mus musculus
Source: CellMarker 2.0
Tissue: Lymphoid tissue
Condition: normal

Marker genes (5):
- Cd3e (CD3 antigen, epsilon polypeptide): reported as CD3; company (PMID )
- Cd4 (CD4 antigen): company (PMID )
- Il2ra (interleukin 2 receptor, alpha chain): reported as CD25; company (PMID )
- Neuropilin-1: company (PMID )
- Ptprc (protein tyrosine phosphatase receptor type C): company (PMID )

Cell type: CD4+CD25+ regulatory T cell, Lymphoid tissue
Cell Ontology: CL:0000792
